Organism: Homo sapiens
Source: ChEA3, ARCHS4 co-expression library
Content: the 300 genes whose expression follows the factor's most closely across public RNA-seq samples

Co-expressed genes (300):
ZNF185, TMEM40, NECTIN4, CERS3, DSP, CXCR2P1, SPINK5, SH3BGRL2, ELOVL7, SMIM5, DDX11L9, MAP3K7CL, ALOX12, GRHL3, TREML1, RGS18, PF4, CAVIN2, BEND2, DAPP1, DDX11L10, MFAP3L, ACRBP, GP6, PPL,
LYPD3, NAT8B, ZNF750, ENKUR, PPBPP2, GP9, LY6G6F, TUBB1, PTCRA, SCGB1C2, TRIM29, CABP5, PERP, WHAMMP2, CLEC1B, CFAP161, RUFY1, A2ML1, NT5C3A, TGM1, DSC3, AQP10, GRAP2, DDX11L2, PLA2G12A,
MLH3, LGALSL, MMD, SERPINB13, SCEL, NCCRP1, TRAPPC3L, ABCA12, CMTM5, DSG3, GSTA6P, IVL, SCGB1C1, PPBP, ACER2, H2AC6, DDX11L1, PF4V1, LIMS1, PTP4A2P2, EHF, TUBA8, KIF28P, SLURP1, DMKN,
MIR1199, DSC2, RAB27B, GP1BA, SBSN, FAXDC2, CRYBG2, CSTA, RGS10, ENDOU, MCUR1, GNG11, RHCG, CTDSPL, TRIM40, GJB2, PRKAR2B, EVPL, RAB3IP, SPRR1A, TMPRSS11D, PTGS1, WHAMMP3, EPS8L1, PKP1,
MARCHF2, LY6G6C, DSG1, SELP, TFAP2C, RAB25, SDR9C7, FRMD3, SPX, TMPRSS11E, RAB11A, GGTA1P, POF1B, KRT78, BNIPL, GFI1B, SACK1B, KLK13, TSPAN33, SPRR2A, NT5M, SPRR2E, CALML5, LGALS12, DDX11L16,
IL36RN, MAX, RNF11, GRHL2, THEM5, ALDH3B2, CWH43, TMEM91, LY6D, TGM3, GP1BB, ESRP1, GBP6, OVOL1, PGRMC1, KRT13, MINDY1, SULT2B1, RSU1, KRTDAP, TMPRSS11B, RGS6, F13A1, TP63, PRUNE1,
PROM2, RRM2P3, DSC1, METTL21EP, PDZK1IP1, ERVW-1, ESAM, TMPRSS13, WFDC5, PIP4P2, LEPROT, GLYATL1P1, KRT4, E2F6P4, F11R, KLK7, SLFN14, CDSN, PRR27, KRT6A, ITGA2B, OST4, LGALS7B, KRT16, BARX2,
PGLYRP3, GCOM1, CLCA2, SPRR2D, CDH1, ASPRV1, RPL23AP7, HPGD, CAPNS2, TLR5, GASK1A, AQP5, SERPINB12, TRIM58, AGBL5, KLF5, SH3TC2, CNFN, PLA2G4E, CDC14B, SNAP23, MFSD2B, SMOX, CCDC175, SPRR2G,
PTPN18, GRB14, PKP3, JUP, MUC15, SPRR1B, BMP6, SPDYC, KRT23, ACKR2, CETP, SERPINA12, CA2, FAM25A, VSIG2, SPTLC3, KRT6C, SP6, ARHGAP6, ACSBG1, S100A7, EFHC2, CASP14, CRNN, SEC14L5,
DLX3, LIMS3, KRT1, ALOX12B, GJB6, DENND2C, ESRP2, LCE2B, TMPRSS11A, FAM81B, NCBP2L, AQP3, PGLYRP4, LGALS7, GRAMD2A, PGF, CLMN, ITGB3, GJB5, SLC40A1, CDC42BPG, SBSPON, SPINT1, GSDMA, IRF6,
ARHGAP18, SLC24A3, TUBA4A, RHOBTB1, GMPR, ENDOD1, HACD4, DUOXA1, BPIFB3, NCK2, GLTP, PCMTD1, PLEKHA8P1, KLK10, KRT10, GP5, XK, KIF2A, SPRR2B, ANKDD1B, SMPD4P1, LSMEM1, TINCR, MPP7, PLA2G4D,
PLAAT1, KRT6B, CLIP1, ADGRF4, LY6G6D, ZNF542P, ERBB3, PCSK6, PSAPL1, FLG2, H3C10, KIAA1217, PEDS1, GSTA12P, ANXA8L1, MUC21, F2RL3, GNB5, SCFD2, GSDMC, TTC7B, KLK8, FLG, DYTN, MSX2

Transcription factor: GRHL1 (grainyhead like transcription factor 1)
